GO term: positive regulation of blood vessel remodeling
Species: Sus scrofa
Database: Gene Ontology annotations
Description: Any process that activates or increases the frequency, rate or extent of blood vessel remodeling.
Identifier: GO:2000504
Synonyms: positive regulation of blood vessel remodelling
Parent terms: is a positive regulation of tissue remodeling; is a regulation of blood vessel remodeling
Regulates: positively regulates blood vessel remodeling
Aspect: biological process
Evidence codes: IEA electronic annotation

Genes annotated directly (1):
- HRG (histidine rich glycoprotein): involved in, IEA
